GO0006885 regulation of ph
Mus musculus, miEAA, miRWalk GO mature

microRNAs (11):
mmu-miR-124-3p mmu-miR-297a-5p mmu-miR-15a-5p mmu-miR-9-5p mmu-miR-26a-5p mmu-miR-181a-5p mmu-miR-301b-3p mmu-miR-362-5p mmu-miR-19b-3p mmu-miR-758-3p mmu-let-7b-5p
